diadenosine hexaphosphate catabolic process
Nakaseomyces glabratus CBS 138, Gene Ontology annotations

The chemical reactions and pathways resulting in the breakdown of diadenosine hexaphosphate.

Identifier: GO:1901909
Synonyms: diadenosine hexaphosphate catabolism; diadenosyl hexaphosphate breakdown; diadenosyl hexaphosphate catabolic process; diadenosyl hexaphosphate catabolism; diadenosyl hexaphosphate degradation
Parent terms: is a diadenosine polyphosphate catabolic process
Aspect: biological process
Evidence codes: IEA electronic annotation

Genes annotated directly (1):
- CAGL0L04422g: acts upstream of or within, IEA
